Organism: Homo sapiens
Source: Harmonizome dataset Allen Brain Atlas Adult Human Brain Tissue Gene Expression Profiles
Set type: tissue
Association: gene-tissue associations by differential expression of gene across tissues
Measurement: gene expression by microarray

High expression (115):
- EXD1 (exonuclease 3'-5' domain containing 1)
- PRPH2 (peripherin 2)
- GLP2R (glucagon like peptide 2 receptor)
- SEMA4A (semaphorin 4A)
- DCBLD1 (discoidin, CUB and LCCL domain containing 1)
- C1QTNF9B (C1q and TNF related 9B)
- LIPH (lipase H)
- OXCT1 (3-oxoacid CoA-transferase 1)
- ELFN2 (extracellular leucine rich repeat and fibronectin type III domain containing 2)
- CD244 (CD244 molecule)
- HTR1A (5-hydroxytryptamine receptor 1A)
- MYRIP (myosin VIIA and Rab interacting protein)
- RAB27B (RAB27B, member RAS oncogene family)
- LINC00260 (long independently transcribed non-coding RNA 260)
- IFT25 (intraflagellar transport 25)
- MYO16 (myosin XVI)
- SP8 (Sp8 transcription factor)
- DNAL4 (dynein axonemal light chain 4)
- PRKAA2 (protein kinase AMP-activated catalytic subunit alpha 2)
- SEMA3D (semaphorin 3D)
- NT5DC3 (5'-nucleotidase domain containing 3)
- CNTN5 (contactin 5)
- RSPH10B (radial spoke head 10 homolog B)
- GOLGA6L1 (golgin A6 family like 1)
- CLSPN (claspin)
- LOC100129291 (chromosome X open reading frame 49 pseudogene)
- CCL28 (C-C motif chemokine ligand 28)
- DYDC2 (DPY30 domain containing 2)
- ERLEC1P1 (endoplasmic reticulum lectin 1 pseudogene 1)
- LRRC2 (leucine rich repeat containing 2)
- TMEM200A (transmembrane protein 200A)
- PTPRF (protein tyrosine phosphatase receptor type F)
- NCAM2 (neural cell adhesion molecule 2)
- C2orf69 (chromosome 2 open reading frame 69)
- NEURL1B (neuralized E3 ubiquitin protein ligase 1B)
- LANCL2 (LanC like glutathione S-transferase 2)
- CCN4 (cellular communication network factor 4)
- ATP2B4 (ATPase plasma membrane Ca2+ transporting 4)
- CCN2 (cellular communication network factor 2)
- CENPW (centromere protein W)
- SPC25 (SPC25 component of NDC80 kinetochore complex)
- YPEL1 (yippee like 1)
- GNMT (glycine N-methyltransferase)
- FLJ45248
- PSORS1C1 (psoriasis susceptibility 1 candidate 1)
- TCF20 (transcription factor 20)
- FARP1 (FERM, ARH/RhoGEF and pleckstrin domain protein 1)
- PID1 (phosphotyrosine interaction domain containing 1)
- ALKAL2 (ALK and LTK ligand 2)
- TBC1D24 (TBC1 domain family member 24)
- C2orf80 (chromosome 2 open reading frame 80)
- GMFB (glia maturation factor beta)
- YAF2 (YY1 associated factor 2)
- KCTD4 (potassium channel tetramerization domain containing 4)
- LINC00239 (long independently transcribed non-coding RNA 239)
- PGA3 (pepsinogen A3)
- TAF7L (TATA-box binding protein associated factor 7 like)
- GRB2 (growth factor receptor bound protein 2)
- AHRR (aryl hydrocarbon receptor repressor)
- TTC3 (tetratricopeptide repeat domain 3)
- TOPBP1 (DNA topoisomerase II binding protein 1)
- STYK1 (STY kinase 1)
- COG1 (component of oligomeric golgi complex 1)
- VTI1B (vesicle transport through interaction with t-SNAREs 1B)
- LINC02880 (long independently transcribed non-coding RNA 2880)
- CYP2C18 (cytochrome P450 family 2 subfamily C member 18)
- USP46 (ubiquitin specific peptidase 46)
- OR6C2 (olfactory receptor family 6 subfamily C member 2)
- LRP1B (LDL receptor related protein 1B)
- MOB1B (MOB kinase activator 1B)
- SLC35E2B (solute carrier family 35 member E2B)
- LRRC57 (leucine rich repeat containing 57)
- RILPL2 (Rab interacting lysosomal protein like 2)
- NCKAP1 (NCK associated protein 1)
- PDYN (prodynorphin)
- FAM110C (family with sequence similarity 110 member C)
- KCNJ1 (potassium inwardly rectifying channel subfamily J member 1)
- WIPI2 (WD repeat domain, phosphoinositide interacting 2)
- KCNG1 (potassium voltage-gated channel modifier subfamily G member 1)
- TMEM244 (transmembrane protein 244)
- TXLNB (taxilin beta)
- HSF2BP (heat shock transcription factor 2 binding protein)
- BCR (BCR activator of RhoGEF and GTPase)
- ARL9 (ARF like GTPase 9)
- IQCJ (IQ motif containing J)
- USP9X (ubiquitin specific peptidase 9 X-linked)
- ARL4A (ARF like GTPase 4A)
- ALDH1A2 (aldehyde dehydrogenase 1 family member A2)
- PTPRA (protein tyrosine phosphatase receptor type A)
- ROBO2 (roundabout guidance receptor 2)
- EPB41L4B (erythrocyte membrane protein band 4.1 like 4B)
- MAN1A1 (mannosidase alpha class 1A member 1)
- ARHGEF28 (Rho guanine nucleotide exchange factor 28)
- CGREF1 (cell growth regulator with EF-hand domain 1)
- UNC5CL (unc-5 family C-terminal like)
- PRKCD (protein kinase C delta)
- SRRD (SRR1 domain containing)
- ARL10 (ARF like GTPase 10)
- IDS (iduronate 2-sulfatase)
- WNT10B (Wnt family member 10B)
- SYNPO (synaptopodin)
- CPLX3 (complexin 3)
- FBLN2 (fibulin 2)
- LARGE1 (LARGE xylosyl- and glucuronyltransferase 1)
- BTBD9 (BTB domain containing 9)
- AUNIP (aurora kinase A and ninein interacting protein)
- SCN3B (sodium voltage-gated channel beta subunit 3)
- RAPGEF4 (Rap guanine nucleotide exchange factor 4)
- MEIOB (meiosis specific with OB-fold)
- DLG2 (discs large MAGUK scaffold protein 2)
- PLEKHA2 (pleckstrin homology domain containing A2)
- C12orf42 (chromosome 12 open reading frame 42)
- TMEM242 (transmembrane protein 242)
- SORBS2 (sorbin and SH3 domain containing 2)
- CELF3 (CUGBP Elav-like family member 3)

Low expression (138):
ZNF20, IFNLR1, BMP1, ONECUT2, TTC12, ZC3H10, ADAT3, TTTY10, ALG3, METTL17, C6orf47, NCKAP5L, SERPINB9, ERICH4, GALNT12, SCAMP4, MYBL1, SEPTIN12, NUDT13, CTSLP6, ASPSCR1, TEAD4, SLC35A4, MLPH, KDM5D,
NRDE2, LINC00467, KRT6C, C1QTNF1, SYT2, CORO1B, FAM234A, ZNF718, COL6A1, NBR2, GADD45G, LINC00472, NDUFS7, SERPINB9P1, NRG1, TXLNGY, UTY, FGFBP2, TFEB, GHDC, TRIM21, MC1R, OTULIN, PGR, RABEP2,
MMP15, ONECUT3, ZNF619, SNHG1, PRSS27, TRPT1, TMUB1, PLEKHF1, AK2, TRABD, DDX3Y, BRF1, ILK, ZAP70, FPGT, TRMT10A, SMTN, MEIS3P1, FKBP2, NT5DC1, SKAP1, PARS2, TRIM13, FAM43A, BKGD,
C16orf86, PROCA1, ZNF333, INTS14, NR0B2, FGF23, USP45, LTB, TMEM79, CCDC80, ZNF684, TOB1, AMDHD1, CALCB, SSH3, NRN1L, SCRN2, CPXM2, ZFY, EPB41, CYP2U1, ADCY4, PPP1R10, DCXR, HIC1,
TUBD1, DENND2D, STC2, HIGD2A, KCNK9, GGT2P, AMH, LAMA5, HMBS, USP9Y, CUL5, ANGPTL2, RCL1, ZNF442, AFAP1L1, RBKS, FERMT3, RAG1, SLC46A3, ARHGEF1, TAS2R30, VKORC1, HSPB7, FHDC1, POPDC2,
MXRA7, SFT2D3, DPM3, ZNF34, GPR146, REEP4, LEPROTL1, RBP1, FZD6, ATP6V0A2, C9orf50, MYO1H, TMEM184C

Set: parahippocampal gyrus, left, bank of the cos
